erythrokeratodermia variabilis et progressiva 2
Rattus norvegicus, Alliance of Genome Resources disease annotations

An erythrokeratodermia variabilis that is characterized by persistent plaque-like or generalized hyperkeratosis and transient red patches of variable size, shape, and location and that has material basis in heterozygous mutation in the gene encoding connexin-30.3 (GJB4) on chromosome 1p34.

Identifier: DOID:0080248
Synonyms: EKVP2; GJB4-RELATED CONDITION; GJB4-RELATED DISORDERS
Parent terms: is a erythrokeratodermia variabilis; is a autosomal dominant disease
Evidence codes: IEA electronic annotation

Associated genes (1):
- Gjb4 (gap junction protein, beta 4): implicated via orthology, IEA based on GJB4 (Hsa)
